GO term: protein transmembrane transport
Species: Canis lupus familiaris
Database: Gene Ontology annotations
Description: The process in which a protein is transported across a membrane.
Identifier: GO:0071806
Synonyms: protein membrane transport
Parent terms: is a protein transport; is a transmembrane transport
Child terms with annotated genes: intracellular protein transmembrane transport (55)
Aspect: biological process
Evidence codes: IEA electronic annotation

Genes annotated directly: involved in, IEA (8):
ABCA1 BLOC1S3 HPSE LOC119881676 PRF1 SEC61G TIMM22 TMED10

Further genes annotated to more specific terms (53):
C2CD5, LOC102155595, TIMM21, HSPA5, A0A8I3RQW3, TIMM50, SEC63, PEX7, LONP2, TOMM34, TOMM20L, TRAM1L1, PEX13, A0A8I3SCM9, SEC61B, TRAM2, TIMM23, DNAJC19, PEX14, DNAJC15, TRAM1, TIMM17A, PEX2, TOMM22, PEX6,
TOMM40L, PEX1, PEX10, TOMM40, PEX5, A0A8I3MH63, GRPEL1, SEC61A1, TIMM44, A0A8I3NZ58, TOMM20, SRP14, LOC102152446, A0A8I3QGS6, HSP90AA1, ROMO1, TOMM7, SEC62, DNLZ, PEX5L, SRP54, LOC100855486, PEX12, A0A8I3S5W1, TOMM70,
SEC61A2, A0A8I3P345, LOC102151683
